# Wide nasal base

Organism: Homo sapiens
Source: Human Phenotype Ontology gene annotations

Increased distance between the attachments of the alae nasi to the face.

Genes with this phenotype in their diseases (29):
- SMARCE1 (SWI/SNF related BAF chromatin remodeling complex subunit E1): Coffin-Siris syndrome (ORPHA:1465, frequent)
- SOX11 (SRY-box transcription factor 11): Coffin-Siris syndrome (ORPHA:1465, frequent)
- SIN3A (SIN3 transcription regulator family member A): 15q24 microdeletion syndrome (ORPHA:94065, occasional)
- ATP6V1B2 (ATPase H+ transporting V1 subunit B2): DOORS syndrome (ORPHA:79500, very frequent)
- SMARCD1 (SWI/SNF related BAF chromatin remodeling complex subunit D1): Coffin-Siris syndrome (ORPHA:1465, frequent)
- SNX14 (sorting nexin 14): autosomal recessive spinocerebellar ataxia 20 (OMIM:616354); Intellectual disability-coarse face-macrocephaly-cerebellar hypotrophy syndrome (ORPHA:397709, occasional)
- EXOSC2 (exosome component 2): retinitis pigmentosa-hearing loss-premature aging-short stature-facial dysmorphism syndrome (OMIM:617763, 3/3)
- ABCA5 (ATP binding cassette subfamily A member 5): gingival fibromatosis-hypertrichosis syndrome (OMIM:135400, occasional)
- SMARCA4 (SWI/SNF related BAF chromatin remodeling complex subunit ATPase 4): Coffin-Siris syndrome (ORPHA:1465, frequent)
- TBC1D24 (TBC1 domain family member 24): DOORS syndrome (ORPHA:79500, very frequent)
- SLC26A2 (solute carrier family 26 member 2): Atelosteogenesis type II (ORPHA:56304, occasional)
- ATP6V1E1 (ATPase H+ transporting V1 subunit E1): autosomal recessive cutis laxa type 2C (OMIM:617402, 4/4)
- FLNA (filamin A): Melnick-Needles syndrome (OMIM:309350, 1/1)
- MYCN (MYCN proto-oncogene, bHLH transcription factor): Megalencephaly-Polydactyly Syndrome (OMIM:620748, 1/1)
- BCORL1 (BCL6 corepressor like 1): Shukla-Vernon syndrome (OMIM:301029, 1/5)
- ATXN7L3 (ataxin 7 like 3): Harel-Tora neurodevelopmental syndrome (OMIM:621377, 1/9)
- DPF2 (double PHD fingers 2): Coffin-Siris syndrome (ORPHA:1465, frequent)
- SOX4 (SRY-box transcription factor 4): Coffin-Siris syndrome (ORPHA:1465, frequent)
- KMT5B (lysine methyltransferase 5B): intellectual developmental disorder, autosomal dominant 51 (OMIM:617788, 1/7)
- USP9X (ubiquitin specific peptidase 9 X-linked): X-linked female restricted facial dysmorphism-short stature-choanal atresia-intellectual disability (ORPHA:480880, occasional)
- SMARCA2 (SWI/SNF related BAF chromatin remodeling complex subunit ATPase 2): intellectual disability-sparse hair-brachydactyly syndrome (OMIM:601358)
- ARID2 (AT-rich interaction domain 2): Coffin-Siris syndrome (ORPHA:1465, frequent)
- LIFR (LIF receptor subunit alpha): Stüve-Wiedemann syndrome 1 (OMIM:601559, 6/6)
- CTCF (CCCTC-binding factor): CTCF-related neurodevelopmental disorder (OMIM:615502, 1/46)
- ARID1B (AT-rich interaction domain 1B): Coffin-Siris syndrome (ORPHA:1465, frequent)
- MYT1L (myelin transcription factor 1 like): intellectual developmental disorder, autosomal dominant 39 (OMIM:616521, 1/1)
- SMARCB1 (SWI/SNF related BAF chromatin remodeling complex subunit B1): Coffin-Siris syndrome (ORPHA:1465, frequent)
- SMARCC2 (SWI/SNF related BAF chromatin remodeling complex subunit C2): Coffin-Siris syndrome (ORPHA:1465, frequent)
- ARID1A (AT-rich interaction domain 1A): Coffin-Siris syndrome (ORPHA:1465, frequent)

Identifier: HP:0012810
Synonyms: Broad base of nose; Broad nasal base; Increased width of base of nose; Increased width of nasal base; Wide base of nose
Parent terms: is a Abnormal nasal base norphology
